isoprenoid metabolic process (GO:0006720)
Mus musculus, miEAA, GO Annotations indirect mature

microRNAs (18):
- mmu-miR-3106-5p
- mmu-miR-5114
- mmu-miR-493-3p
- mmu-miR-3068-5p
- mmu-miR-122-5p
- mmu-miR-3961
- mmu-miR-883b-3p
- mmu-miR-3077-3p
- mmu-miR-5133
- mmu-miR-3089-5p
- mmu-miR-883a-3p
- mmu-miR-3473c
- mmu-miR-24-3p
- mmu-miR-136-5p
- mmu-miR-1194
- mmu-miR-3475-3p
- mmu-miR-3471
- mmu-miR-546
